Organism: Homo sapiens
Source: EHMN, ConsensusPathDB

Genes (25):
ACAA1, ACAA2, ACADL, ACADM, ACADS, ACADSB, ACAT1, ACOT4, ACOT8, ACOX1, ACOX2, ACOX3, BAAT, DBI, ECHS1, EHHADH, GCDH, HADH, HADHA, HADHB, HSD17B10, HSD17B4, MECR, PECR, SLC25A20

Pathway: Saturated fatty acids beta-oxidation
